Factor: CTCFL (CCCTC-binding factor like) (part 6 of 7)
Species: Homo sapiens
Database: GTRD 20.06
Method: at least one ChIP-seq meta-cluster of the factor in the promoter, -1000 to +100 bp from the transcription start site

Bound genes, continued:
PIK3C2A, PIK3C2B, PIK3C3, PIK3CA, PIK3CA-DT, PIK3CB, PIK3CD, PIK3CD-AS2, PIK3IP1, PIK3R1, PIK3R2, PIK3R3, PIK3R4, PIK3R5, PIK3R5-DT, PIKFYVE, PILRA, PIM1, PIM3, PIMREG, PIN1, PIN1-DT, PINK1, PINX1, PIP4K2A,
PIP4K2B, PIP4K2C, PIP4P1, PIP4P2, PIP5K1B, PIP5K1C, PIP5KL1, PIPOX, PIR, PISD, PITHD1, PITPNA, PITPNA-AS1, PITPNB, PITPNC1, PITPNM1, PITPNM2, PITPNM3, PITRM1, PITX1, PITX1-AS1, PITX2, PITX3, PIWIL1, PIWIL2,
PIWIL4, PIWIL4-AS1, PJA1, PJA2, PJVK, PKD1, PKD1-AS1, PKD1L2, PKD1P3, PKD1P6, PKD2, PKD2L2, PKDCC, PKHD1, PKHD1L1, PKIA, PKIB, PKIG, PKM, PKMYT1, PKN1, PKN2, PKN2-AS1, PKN3, PKNOX1,
PKNOX2, PKNOX2-DT, PKP2, PKP3, PKP4, PKP4-AS1, PLA2G12A, PLA2G15, PLA2G4D, PLA2G4E-AS1, PLA2G6, PLA2G7, PLAA, PLAAT1, PLAAT3, PLAAT4, PLAAT5, PLAC1, PLAC8, PLAC9, PLAG1, PLAG1P1, PLAGL1, PLAGL2, PLAT,
PLAU, PLAUR, PLB1, PLBD1, PLBD1-AS1, PLBD2, PLCB2, PLCB3, PLCB4, PLCD1, PLCD3, PLCG1, PLCH1, PLCH2, PLCL1, PLCL2, PLCXD1, PLCXD2, PLD1, PLD2, PLD3, PLD5, PLD6, PLEC, PLEK2,
PLEKHA1, PLEKHA2, PLEKHA3, PLEKHA5, PLEKHA6, PLEKHA7, PLEKHA8, PLEKHA8P1, PLEKHB1, PLEKHB2, PLEKHD1, PLEKHF1, PLEKHF2, PLEKHG1, PLEKHG2, PLEKHG3, PLEKHG4, PLEKHG4B, PLEKHG5, PLEKHG6, PLEKHH1, PLEKHH2, PLEKHH3, PLEKHJ1, PLEKHM1P1,
PLEKHM2, PLEKHM3, PLEKHN1, PLEKHO1, PLEKHO2, PLEKHS1, PLGRKT, PLIN2, PLIN3, PLIN4, PLIN5, PLK1, PLK2, PLK3, PLK4, PLK5, PLLP, PLOD1, PLOD2, PLOD3, PLP2, PLPBP, PLPP1, PLPP2, PLPP3,
PLPP4, PLPP5, PLPP6, PLPP7, PLPPR2, PLPPR3, PLPPR5, PLS1, PLSCR1, PLSCR2, PLSCR3, PLSCR4, PLTP, PLXDC1, PLXDC2, PLXNA2, PLXNA3, PLXNA4, PLXNB1, PLXNB2, PLXNB3, PLXNC1, PM20D2, PMAIP1, PMEPA1,
PMFBP1, PML, PMM1, PMP22, PMPCA, PMPCB, PMS1, PMS2, PMS2CL, PMS2P3, PMS2P4, PMS2P7, PNCK, PNISR, PNKD, PNKP, PNLDC1, PNMA1, PNMA2, PNMA3, PNMA8A, PNMT, PNN, PNO1, PNP,
PNPLA2, PNPLA3, PNPLA4, PNPLA6, PNPLA7, PNPLA8, PNPO, PNRC1, PNRC1-DT, PNRC2, POC1A, POC5, PODNL1, PODXL, PODXL2, POFUT1, POFUT2, POFUT3, POFUT4, POGK, POGLUT1, POGLUT2, POGLUT3, POLA1, POLA2,
POLB, POLD1, POLD2, POLD3, POLD4, POLDIP2, POLDIP3, POLE, POLE2, POLE3, POLE4, POLG, POLG-DT, POLG2, POLH, POLI, POLK, POLL, POLM, POLN, POLQ, POLR1A, POLR1B, POLR1C, POLR1E,
POLR1F, POLR1G, POLR1H, POLR1HASP, POLR2B, POLR2C, POLR2D, POLR2E, POLR2F, POLR2H, POLR2I, POLR2J, POLR2J2, POLR2J2-UPK3BL1, POLR2J3-UPK3BL2, POLR2J4, POLR2K, POLR2L, POLR2M, POLR3A, POLR3B, POLR3C, POLR3D, POLR3E, POLR3F,
POLR3G, POLR3H, POLR3K, POLRMT, POM121, POM121C, POM121L2, POMC, POMGNT1, POMGNT2, POMK, POMP, POMT1, POMT2, POMZP3, PON2, PON3, POP1, POP4, POP7, POPDC1, POPDC1-AS1, POPDC3, POR, PORCN,
PORCN-DT, POU2AF1, POU2AF3, POU2F1, POU2F2, POU2F3, POU3F1, POU3F2, POU3F3, POU4F1, POU6F1, PPA1, PPA2, PPAN, PPAN-P2RY11, PPARA, PPARD, PPARG, PPARGC1B, PPAT, PPCDC, PPCS, PPDPF, PPEF1, PPFIA1,
PPFIA3, PPFIA4, PPFIBP1, PPFIBP2, PPHLN1, PPIA, PPIAP68, PPIB, PPIC, PPID, PPIE, PPIF, PPIG, PPIH, PPIL2, PPIL3, PPIL4, PPIL6, PPIP5K2, PPL, PPM1A, PPM1D, PPM1E, PPM1F, PPM1G,
PPM1H, PPM1J, PPM1K, PPM1K-DT, PPM1L, PPM1M, PPM1N, PPME1, PPOX, PPP1CA, PPP1CB, PPP1CC, PPP1R10, PPP1R11, PPP1R12A, PPP1R12A-AS1, PPP1R12B, PPP1R12C, PPP1R13B, PPP1R13B-DT, PPP1R13L, PPP1R14A, PPP1R14B, PPP1R14B-AS1, PPP1R14C,
PPP1R15A, PPP1R15B, PPP1R16A, PPP1R16B, PPP1R18, PPP1R1A, PPP1R1C, PPP1R2, PPP1R21, PPP1R26, PPP1R26-AS1, PPP1R35, PPP1R35-AS1, PPP1R36, PPP1R37, PPP1R3B, PPP1R3C, PPP1R3D, PPP1R3E, PPP1R3F, PPP1R3G, PPP1R42, PPP1R7, PPP1R8, PPP1R9A,
PPP1R9B, PPP2CA, PPP2CB, PPP2R1B, PPP2R2A, PPP2R2C, PPP2R2D, PPP2R3A, PPP2R3B, PPP2R3C, PPP2R5A, PPP2R5B, PPP2R5C, PPP2R5CP, PPP2R5D, PPP2R5E, PPP3CA, PPP3CA-DT, PPP3CB-AS1, PPP3CC, PPP3R1, PPP4C, PPP4R1, PPP4R2, PPP4R3A,
PPP4R3B, PPP4R3B-DT, PPP4R4, PPP5C, PPP5D1P, PPP6C, PPP6R1, PPP6R2, PPP6R3, PPRC1, PPT1, PPT2, PPT2-EGFL8, PPWD1, PQBP1, PRADC1, PRAF2, PRAG1, PRAME, PRAME-AS, PRANCR, PRC1, PRCC, PRCD, PRCP,
PRDM1, PRDM10, PRDM10-DT, PRDM11, PRDM12, PRDM15, PRDM16, PRDM16-DT, PRDM2, PRDM4, PRDM6, PRDM6-AS1, PRDM8, PRDX1, PRDX2, PRDX3, PRDX4, PRDX5, PRDX6, PREB, PRECSIT, PRELID1, PRELID2, PRELID3A, PRELID3B,
PRELID3BP5, PREP, PREPL, PREX1, PREX2, PRG2, PRH1, PRH1-PRR4, PRICKLE1, PRICKLE2, PRICKLE2-AS3, PRICKLE2-DT, PRICKLE3, PRIM1, PRIM2, PRIMA1, PRIMPOL, PRKAA1, PRKAA2, PRKAB1, PRKAB1-AS1, PRKAB2, PRKACA, PRKACB, PRKAG1,
PRKAG2, PRKAR1A, PRKAR1B, PRKAR1B-AS1, PRKAR2A, PRKAR2A-AS1, PRKAR2B, PRKCA, PRKCB, PRKCD, PRKCE, PRKCG, PRKCH, PRKCI, PRKCQ, PRKCQ-AS1, PRKCSH, PRKCZ, PRKCZ-DT, PRKD1, PRKD2, PRKD3, PRKD3-DT, PRKDC, PRKG1,
PRKG1-AS1, PRKG2, PRKN, PRKRA, PRKRIP1, PRKX, PRLR, PRMT1, PRMT2, PRMT2IP, PRMT3, PRMT5, PRMT5-DT, PRMT6, PRMT7, PRMT9, PRNP, PRNT, PRO1804, PROB1, PROC, PROCA1, PROCR, PRODH2, PRODHLP,
PROK2, PROKR1, PROM1, PROM2, PRORP, PRORSD1P, PROS1, PROSER1, PROSER2, PROSER2-AS1, PROSER3, PROX1, PROX1-AS1, PRPF18, PRPF19, PRPF3, PRPF31, PRPF38A, PRPF38B, PRPF39, PRPF39-DT, PRPF4, PRPF40A, PRPF40B, PRPF6,
PRPF8, PRPH, PRPSAP1, PRPSAP2, PRR11, PRR12, PRR13, PRR14, PRR14L, PRR15, PRR16, PRR18, PRR19, PRR23B, PRR23C, PRR29, PRR3, PRR35, PRR4, PRR5, PRR5-ARHGAP8, PRR5L, PRR7, PRRC1, PRRC2A,
PRRC2B, PRRC2C, PRRG1, PRRG2, PRRG3, PRRG4, PRRT1, PRRT2, PRRT3, PRRT3-AS1, PRRT4, PRRX1, PRRX2, PRRX2-AS1, PRSS12, PRSS16, PRSS21, PRSS22, PRSS23, PRSS27, PRSS30P, PRSS35, PRSS36, PRSS38, PRSS41,
PRSS42P, PRSS48, PRSS51, PRSS56, PRSS57, PRTFDC1, PRTG, PRUNE1, PRUNE2, PRXL2A, PRXL2B, PRXL2C, PSAT1, PSCA, PSD, PSD2, PSD2-AS1, PSD3, PSD4, PSEN1, PSEN2, PSENEN, PSG11, PSG4, PSG6,
PSG8, PSIP1, PSKH1, PSKH2, PSMA1, PSMA2P3, PSMA3, PSMA3-AS1, PSMA4, PSMA5, PSMA6, PSMA7, PSMA8, PSMB1, PSMB10, PSMB2, PSMB3, PSMB4, PSMB5, PSMB6, PSMB7, PSMB8, PSMB8-AS1, PSMB9, PSMC1,
PSMC2, PSMC3, PSMC3IP, PSMC4, PSMC5, PSMC6, PSMD1, PSMD10, PSMD11, PSMD12, PSMD13, PSMD14, PSMD14-DT, PSMD2, PSMD3, PSMD5, PSMD6, PSMD7, PSMD7-DT, PSMD8, PSMD9, PSME1, PSME2, PSME3, PSME3IP1,
PSME4, PSMF1, PSMG1, PSMG2, PSMG3, PSMG3-AS1, PSMG4, PSORS1C1, PSPC1, PSPH, PSRC1, PSTK, PSTPIP1, PSTPIP2, PTAR1, PTBP1, PTBP2, PTBP3, PTCD1, PTCD2, PTCD3, PTCH1, PTCH2, PTCHD1, PTCHD4,
PTDSS1, PTDSS2, PTEN, PTENP1, PTENP1-AS, PTF1A, PTGDS, PTGER1, PTGER2, PTGER3, PTGER4, PTGES2, PTGES2-DT, PTGES3, PTGES3L, PTGES3L-AARSD1, PTGFR, PTGFRN, PTGIR, PTGIS, PTGR1, PTGR2, PTGR3, PTGS2, PTH1R,
PTH2R, PTHLH, PTK2, PTK2B, PTK6, PTK7, PTMA, PTMS, PTOV1, PTOV1-AS1, PTP4A1, PTP4A2, PTP4A3, PTPA, PTPDC1, PTPMT1, PTPN1, PTPN11, PTPN12, PTPN13, PTPN14, PTPN18, PTPN2, PTPN20, PTPN21,
PTPN23, PTPN23-DT, PTPN3, PTPN4, PTPN5, PTPN6, PTPN7, PTPN9, PTPRA, PTPRB, PTPRD, PTPRD-AS1, PTPRD-DT, PTPRE, PTPRF, PTPRG, PTPRJ, PTPRK, PTPRM, PTPRN, PTPRN2, PTPRO, PTPRS, PTPRT, PTPRT-DT,
PTPRU, PTPRZ1, PTRH1, PTRH2, PTRHD1, PTS, PTTG1, PTTG1IP, PUDP, PUF60, PUM1, PUM2, PUM3, PURA, PURB, PURG, PUS1, PUS7, PUS7L, PUSL1, PVALB, PVR, PVRIG, PVT1, PWP1,
PWP2, PWWP2A, PWWP2B, PWWP3A, PXDC1, PXDN, PXDNL, PXK, PXMP2, PXMP4, PXN, PXN-AS1, PXT1, PXYLP1, PYCARD, PYCR1, PYCR2, PYCR3, PYGB, PYGO1, PYGO2, PYM1, PYROXD1, PYROXD2, PYY,
PYY2, QARS1, QDPR, QKI, QNG1, QPCT, QPCTL, QPRT, QRFP, QRFPR, QRICH1, QRICH2, QRSL1, QSER1, QSOX1, QTGAL, QTMAN, QTRT1, QTRT2, R3HCC1, R3HCC1L, R3HDM2, R3HDM2-DT, R3HDM4, RAB10,
RAB11A, RAB11B-AS1, RAB11FIP3, RAB11FIP4, RAB11FIP5, RAB12, RAB13, RAB14, RAB15, RAB18, RAB19, RAB1A, RAB1B, RAB21, RAB22A, RAB23, RAB24, RAB26, RAB27A, RAB27B, RAB28, RAB29, RAB2A, RAB2B, RAB30,
RAB30-DT, RAB31, RAB32, RAB33B, RAB33B-AS1, RAB34, RAB35, RAB35-AS1, RAB37, RAB39A, RAB3A, RAB3B, RAB3C, RAB3D, RAB3GAP1, RAB3GAP2, RAB3IL1, RAB3IP, RAB3IP-DT, RAB40B, RAB40C, RAB42, RAB4A, RAB4A-AS1, RAB4B,
RAB5A, RAB5C, RAB5IF, RAB6A, RAB6B, RAB6D, RAB7A, RAB8A, RAB8B, RAB9A, RAB9B, RABAC1, RABEP1, RABEP2, RABEPK, RABGAP1, RABGAP1L, RABGAP1L-DT, RABGEF1, RABGGTA, RABIF, RABL2A, RABL2B, RABL6, RAC1,
RAC3, RACGAP1, RACK1, RAD1, RAD17, RAD18, RAD21, RAD21-AS1, RAD21L1, RAD23A, RAD23B, RAD50, RAD51, RAD51-AS1, RAD51AP1, RAD51B, RAD51C, RAD51D, RAD52, RAD54B, RAD9A, RAD9B, RADIL, RAE1, RAET1E,
RAET1E-AS1, RAET1K, RAF1, RAG1, RAI1, RAI14, RAI2, RALA, RALB, RALBP1, RALGAPA1, RALGAPA1P1, RALGAPA2, RALGAPB, RALGDS, RALGPS1, RALGPS2, RALY, RALYL, RAMAC, RAMP2, RAMP2-AS1, RAMP3, RAN, RANBP1,
RANBP10, RANBP17, RANBP2, RANBP3, RANBP3-DT, RANBP6, RANBP9, RANGAP1, RAP1A, RAP1B, RAP1GAP, RAP1GAP2, RAP1GDS1, RAP2A, RAP2B, RAP2C, RAP2C-AS1, RAP2CP1, RAPGEF1, RAPGEF2, RAPGEF3, RAPGEF4, RAPGEF4-AS1, RAPGEF5, RAPGEF6,
RAPGEFL1, RAPH1, RARA, RARG, RARRES1, RARS1, RARS2, RASA1, RASA2, RASA3, RASAL1, RASAL2, RASAL2-AS1, RASAL3, RASD1, RASD2, RASGEF1A, RASGEF1B, RASGEF1C, RASGRF1, RASGRF2, RASGRP1, RASGRP2, RASGRP3, RASGRP4,
RASIP1, RASL10B, RASL11A, RASL11B, RASL12, RASSF1, RASSF1-AS1, RASSF2, RASSF3, RASSF3-AS1, RASSF4, RASSF5, RASSF6, RASSF7, RASSF8, RASSF8-AS1, RAVER1, RAVER2, RAX, RB1, RB1-DT, RB1CC1, RBAK, RBAK-RBAKDN, RBBP4,
RBBP5, RBBP6, RBBP7, RBBP8, RBBP8NL, RBBP9, RBCK1, RBFA, RBFADN, RBFOX1, RBFOX2, RBFOX3, RBIS, RBKS, RBL1, RBL2, RBM10, RBM11, RBM11P1, RBM12, RBM12B, RBM12B-DT, RBM14, RBM14-RBM4, RBM15,
RBM15-AS1, RBM15B, RBM17, RBM18, RBM19, RBM20, RBM22, RBM23, RBM24, RBM25, RBM26, RBM26-AS1, RBM27, RBM27-POU4F3, RBM28, RBM3, RBM33, RBM33-DT, RBM34, RBM38, RBM39, RBM4, RBM41, RBM42, RBM43,
RBM44, RBM45, RBM46, RBM46-AS1, RBM47, RBM48, RBM4B, RBM5, RBM6, RBM7, RBM8A, RBMS1, RBMS3, RBMS3-AS2, RBMS3-AS3, RBMX, RBMX2, RBMXL2, RBP1, RBP7, RBPJ, RBPJL, RBPMS, RBPMS-AS1, RBSN,
RBX1, RC3H1, RC3H1-DT, RC3H2, RCAN1, RCAN2, RCAN2-DT, RCAN3, RCBTB1, RCBTB2, RCC1, RCC1L, RCC2, RCC2-AS1, RCCD1, RCE1, RCHY1, RCL1, RCN1, RCN2, RCN3, RCOR1, RCOR2, RCOR3, RCSD1,
RCVRN, RDH10, RDH10-AS1, RDH13, RDH14, RDH5, RDUR, RDX, RDXP1, REC8, RECK, RECQL, RECQL4, RECQL5, REDIC1, REEP1, REEP2, REEP3, REEP4, REEP5, REEP6, REG4, REL, REL-DT, RELA,
RELB, RELCH, RELL1, RELL2, RELN, RELT, RENBP, REPIN1, REPIN1-AS1, REPS1, REPS2, RER1, RERE, RERG, RERGL, RESF1, RESP18, REST, RET, RETREG1, RETREG2, RETREG3, RETSAT, REV1, REV3L,
REX1BD, REXO1, REXO2, REXO4, REXO5, RF02164, RFC1, RFC2, RFC4, RFESD, RFFL, RFK, RFNG, RFPL2, RFPL3S, RFT1, RFTN1, RFWD3, RFX1, RFX2, RFX3, RFX5, RFX5-AS1, RFX6, RFX7,
RFXANK, RFXAP, RGL1, RGL2, RGL3, RGMA, RGMB, RGMB-AS1, RGP1, RGPD8, RGS10, RGS12, RGS14, RGS16, RGS17, RGS19, RGS2, RGS20, RGS22, RGS3, RGS4, RGS5, RGS6, RGS7BP, RGS9,
RGS9BP, RHBDD1, RHBDD2, RHBDD3, RHBDF1, RHBDF2, RHBDL1, RHBDL3, RHBG, RHCE, RHCG, RHEB, RHEBL1, RHNO1, RHOA, RHOB, RHOBTB1, RHOBTB2, RHOBTB2-AS1, RHOBTB3, RHOC, RHOD, RHOF, RHOG, RHOH,
RHOJ, RHOQ, RHOT1, RHOT1P1, RHOT2, RHOU, RHOXF1P1, RHPN1, RHPN1-AS1, RHPN2, RIBC1, RIBC2, RIC1, RIC3, RIC3-DT, RIC8A, RIC8B, RICTOR, RIDA, RIF1, RIGI, RIIAD1, RILP, RILPL1, RILPL2,
RIMKLA, RIMKLB, RIMOC1, RIMS1, RIMS2, RIMS3, RIMS4, RIN1, RIN2, RING1, RINL, RINT1, RIOK1, RIOK2, RIOX1, RIOX2, RIPK1, RIPK2, RIPK4, RIPOR1, RIPOR2, RIPOR3, RIPPLY2, RIT1, RITA1,
RLF, RLIG1, RMC1, RMDN1, RMDN2, RMDN3, RMI1, RMI2, RMND1, RMND5A, RMND5B, RMP24, RMP64, RMRP, RN7SK, RN7SKP114, RN7SKP134, RN7SKP175, RN7SKP192, RN7SKP260, RN7SKP276, RN7SL113P, RN7SL153P, RN7SL160P, RN7SL258P,
RN7SL3, RN7SL30P, RN7SL321P, RN7SL33P, RN7SL371P, RN7SL382P, RN7SL429P, RN7SL471P, RN7SL521P, RN7SL525P, RN7SL657P, RN7SL679P, RN7SL685P, RN7SL688P, RN7SL698P, RN7SL736P, RN7SL771P, RN7SL784P, RN7SL815P, RN7SL832P, RN7SL862P, RNA5-8SP2, RNA5S12, RNA5S13, RNA5S17,
RNA5SP146, RNA5SP155, RNA5SP158, RNA5SP174, RNA5SP175, RNA5SP18, RNA5SP19, RNA5SP207, RNA5SP21, RNA5SP242, RNA5SP243, RNA5SP283, RNA5SP284, RNA5SP323, RNA5SP357, RNA5SP358, RNA5SP359, RNA5SP40, RNA5SP451, RNA5SP456, RNA5SP470, RNA5SP490, RNA5SP493, RNA5SP51, RNA5SP519,
RNA5SP528, RNA5SP530, RNA5SP532, RNA5SP77, RNASE1, RNASE4, RNASE8, RNASEH1, RNASEH1-DT, RNASEH1P2, RNASEH2A, RNASEH2B, RNASEH2C, RNASEK, RNASEK-C17orf49, RNASEL, RNASET2, RND1, RND2, RND3, RNF10, RNF103, RNF103-CHMP3, RNF11, RNF111,
RNF114, RNF115, RNF121, RNF123, RNF126, RNF128, RNF13, RNF130, RNF135, RNF138, RNF139-DT, RNF14, RNF141, RNF144A, RNF144B, RNF145, RNF146, RNF149, RNF150, RNF152, RNF157, RNF157-AS1, RNF166, RNF167, RNF168,
RNF170, RNF175, RNF180, RNF181, RNF182, RNF187, RNF19A, RNF19B, RNF2, RNF207, RNF208, RNF212, RNF213, RNF213-AS1, RNF214, RNF215, RNF216, RNF216P1, RNF217, RNF217-AS1, RNF220, RNF227, RNF24, RNF25, RNF26,
RNF31, RNF32, RNF32-DT, RNF34, RNF38, RNF39, RNF4, RNF40, RNF43, RNF44, RNF6, RNF7, RNF8, RNFT1, RNFT1-DT, RNFT2, RNGTT, RNH1, RNLS, RNMT, RNPC3-DT, RNPEP, RNPEPL1, RNPS1, RNU1-38P,
RNU1-5P, RNU1-80P, RNU1-8P, RNU11, RNU12, RNU2-17P, RNU2-2, RNU2-37P, RNU2-63P, RNU4-15P, RNU4-2, RNU4-40P, RNU4-41P, RNU4-67P, RNU4ATAC, RNU4ATAC18P, RNU4ATAC2P, RNU5A-1, RNU5A-8P, RNU5B-1, RNU5D-1, RNU5E-1, RNU5E-4P, RNU5F-2P, RNU6-1,
RNU6-1018P, RNU6-1028P, RNU6-103P, RNU6-1105P, RNU6-1177P, RNU6-117P, RNU6-1236P, RNU6-1276P, RNU6-1299P, RNU6-1309P, RNU6-1340P, RNU6-2, RNU6-233P, RNU6-288P, RNU6-293P, RNU6-363P, RNU6-409P, RNU6-433P, RNU6-638P, RNU6-678P, RNU6-707P, RNU6-8, RNU6-826P, RNU6-883P, RNU6-9,
RNU6-92P, RNU6-951P, RNU6-984P, RNU6ATAC, RNU6ATAC32P, RNU7-194P, RNU7-27P, RNVU1-14, RNVU1-22, RNVU1-27, RNVU1-28, RNVU1-3, RNVU1-4, RNVU1-6, RNY1, RNY1P11, RNY3, RNY4, RO60, ROBO1, ROBO2, ROBO3, ROBO4, ROCK1, ROCK1P1,
ROCK2, ROGDI, ROM1, ROMO1, ROPN1, ROPN1L, ROR1, ROR2, RORA, RORA-AS1, RORC, RP1, RP1L1, RP2, RP9, RP9P, RPA1, RPA2, RPA3, RPAIN, RPAP1, RPAP2, RPEL1, RPF1, RPF2,
RPGR, RPGRIP1, RPGRIP1L, RPH3AL, RPIA, RPL10, RPL10A, RPL10L, RPL11, RPL12, RPL13, RPL13A, RPL13AP19, RPL13AP22, RPL13P5, RPL14, RPL15, RPL17, RPL17-C18orf32, RPL18, RPL18A, RPL19, RPL21P122, RPL21P18, RPL21P25,
RPL22, RPL22L1, RPL23A, RPL23AP21, RPL23AP22, RPL23AP5, RPL23AP7, RPL23AP79, RPL23AP82, RPL24, RPL26, RPL26L1, RPL26L1-AS1, RPL27, RPL27A, RPL28, RPL29, RPL3, RPL30, RPL30P9, RPL31, RPL31P63, RPL32, RPL32P22, RPL32P27,
RPL32P3, RPL34, RPL34-DT, RPL35, RPL35P5, RPL36, RPL36A, RPL36A-HNRNPH2, RPL36AL, RPL37, RPL37A, RPL37A-DT, RPL38, RPL39, RPL39L, RPL39P28, RPL3L, RPL4, RPL41, RPL5, RPL6, RPL7, RPL7A, RPL7AP26, RPL7AP77,
RPL7AP8, RPL7L1, RPL7P3, RPL8, RPL8P4, RPL9, RPLP0, RPLP0P2, RPLP1, RPLP2, RPLP2P4, RPN1, RPN2, RPP14, RPP21, RPP25L, RPP30, RPP38, RPP38-DT, RPP40, RPPH1, RPRD1A, RPRD1B, RPRD2, RPRM,
RPRML, RPS10, RPS10-NUDT3, RPS12, RPS14, RPS15, RPS15A, RPS15P2, RPS15P9, RPS16, RPS17, RPS18, RPS19, RPS19BP1, RPS19P1, RPS2, RPS20, RPS20P25, RPS20P28, RPS20P29, RPS21, RPS21-DT, RPS23, RPS23P5, RPS24,
RPS25, RPS26, RPS27, RPS27A, RPS27AP4, RPS27L, RPS28, RPS29, RPS2P1, RPS2P46, RPS2P6, RPS3, RPS3A, RPS4X, RPS4XP16, RPS5, RPS6, RPS6KA1, RPS6KA2, RPS6KA2-IT1, RPS6KA3, RPS6KA4, RPS6KA5, RPS6KB1, RPS6KB2,
RPS6KC1, RPS6KL1, RPS6P17, RPS7, RPS8, RPS9, RPSA, RPSAP31, RPSAP46, RPTOR, RPUSD1, RPUSD2, RPUSD3, RPUSD4, RRAD, RRAGA, RRAGC, RRAGC-DT, RRAGD, RRAS, RRAS2, RRBP1, RREB1, RRM1, RRM2,
RRM2B, RRN3, RRN3P1, RRN3P3, RRP1, RRP12, RRP15, RRP1B, RRP36, RRP7A, RRP7BP, RRP8, RRP9, RRS1, RRS1-DT, RSAD1, RSAD2, RSBN1, RSBN1L, RSF1, RSL24D1, RSPH1, RSPH1-DT, RSPH14, RSPH3,
RSPH4A, RSPH9, RSPO1, RSPO2, RSPO3, RSPO4, RSPRY1, RSRC1, RSRC2, RSRP1, RSU1, RTBDN-AS1, RTCA, RTEL1, RTEL1-TNFRSF6B, RTF1, RTF2, RTKN, RTKN2, RTL10, RTL5, RTL6, RTL8A, RTL8B, RTL8C,
RTL9, RTN1, RTN2, RTN3, RTN4, RTN4IP1, RTN4R, RTN4RL1, RTN4RL2, RTP3, RTRAF, RTTN, RUBCN, RUBCNL, RUFY1, RUFY2, RUFY3, RUFY4, RUMY1, RUNDC1, RUNDC3A, RUNDC3B, RUNX1T1, RUNX2, RUNX3,
RUSC1, RUSC1-AS1, RUSC2, RUSF1, RUSF1-DT, RUVBL1, RUVBL1-AS1, RUVBL2, RWDD1, RWDD2A, RWDD2B, RWDD3, RWDD3-DT, RWDD4, RXFP1, RXFP3, RXRA, RXRB, RXYLT1, RYK, RYR2, RYR3, RYR3-DT, S100A1, S100A10,
S100A11, S100A13, S100A14, S100A16, S100A2, S100A3, S100A6, S100A7P1, S100PBP, S1PR1, S1PR2, S1PR3, S1PR5, SAAL1, SAC3D1, SACK1A, SACK1D, SACK1E, SACK1G, SACM1L, SAE1, SAFB, SAFB2, SAGE1, SALL2,
SALL4, SAMD10, SAMD11, SAMD12, SAMD13, SAMD14, SAMD15, SAMD3, SAMD4A, SAMD4B, SAMD5, SAMD8, SAMHD1, SAMM50, SAMMSON, SAMTOR, SANBR, SAP130, SAP18, SAP25, SAP30, SAP30-DT, SAP30BP, SAP30L, SAP30L-AS1,
SAPCD2P2, SAPCD2P4, SAR1A, SAR1B, SARAF, SARM1, SARS1, SARS2, SART1, SART3, SASS6, SAT1, SAT1-DT, SAT2, SATB1, SATB2, SATB2-AS1, SAV1, SAXO1, SAXO2, SAXO3, SAXO4, SAXO5, SAXO6, SAYSD1,
SBDS, SBDSP1, SBF1, SBF1P1, SBF2, SBF2-AS1, SBK1, SBK2, SBNO1, SBNO2, SBSPON, SC5D, SCAANT1, SCAF1, SCAF11, SCAF4, SCAF8, SCAI, SCAMP1, SCAMP1-AS1, SCAMP2, SCAMP3, SCAMP4, SCAMP5, SCAND1,
SCAND3, SCAND3-AS1, SCAP, SCAPER, SCARA3, SCARA5, SCARB1, SCARB2, SCARF1, SCARF2, SCARNA13, SCARNA16, SCARNA17, SCARNA2, SCCPDH, SCD, SCD5, SCFD1, SCG3, SCGB1C1, SCGB1C2, SCGB2A1, SCGB3A1, SCHIP1, SCHLAP1,
SCIRT, SCLT1, SCLY, SCMH1, SCMH1-DT, SCML2, SCML4, SCN1A, SCN1B, SCN2A, SCN3A, SCN3B, SCN4B, SCN5A, SCN8A, SCN9A, SCNN1A, SCNN1D, SCNN1G, SCO1, SCO2, SCOC, SCP2, SCPEP1, SCRIB,
SCRN1, SCRN2, SCRN3, SCRT1, SCRT2, SCT, SCTR, SCTR-AS1, SCUBE1, SCUBE2, SCUBE3, SCYL1, SCYL2, SCYL3, SDAD1, SDAD1P1, SDC1, SDC2, SDC3, SDC4, SDCBP, SDCBP2, SDCBP2-AS1, SDCCAG8, SDE2,
SDF2, SDF2L1, SDF4, SDHA, SDHAF2, SDHAF3, SDHAP1, SDHAP2, SDHAP3, SDHAP4, SDHB, SDHC, SDHD, SDK1, SDK1-AS1, SDK2, SDR39U1, SDR42E1, SEC11A, SEC11C, SEC13, SEC14L1, SEC14L5, SEC16A, SEC1P,
SEC22A, SEC22B, SEC22C, SEC23A, SEC23A-AS1, SEC23B, SEC23IP, SEC24A, SEC24B, SEC24B-AS1, SEC24C, SEC24D, SEC31A, SEC31B, SEC61A1, SEC61A2, SEC61B, SEC61G, SEC61G-DT, SEC62, SEC63, SECISBP2, SECISBP2L, SEH1L, SEL1L,
SEL1L2, SEL1L3, SELENBP1, SELENOF, SELENOH, SELENOK, SELENOM, SELENON, SELENOO, SELENOOLP, SELENOS, SELENOT, SELENOV, SELENOW, SELL, SEMA3A, SEMA3B, SEMA3C, SEMA3D, SEMA3E, SEMA3F, SEMA3G, SEMA4A, SEMA4B, SEMA4C,
SEMA4D, SEMA4F, SEMA4G, SEMA5A, SEMA5B, SEMA6A, SEMA6A-AS1, SEMA6A-AS2, SEMA6B, SEMA6C, SEMA6D, SEMA7A, SENP1, SENP2, SENP3, SENP5, SENP6, SENP8, SEPHS1, SEPHS1P6, SEPSECS, SEPTIN1, SEPTIN10, SEPTIN11, SEPTIN2,
SEPTIN3, SEPTIN4, SEPTIN4-AS1, SEPTIN5, SEPTIN7, SEPTIN7-DT, SEPTIN7P13, SEPTIN7P2, SEPTIN7P3, SEPTIN7P6, SEPTIN7P9, SEPTIN8, SEPTIN9, SERAC1, SERBP1, SERF2, SERGEF, SERHL, SERHL2, SERINC2, SERINC3, SERINC4, SERINC5, SERP1, SERPINB1,
SERPINB6, SERPINB8, SERPINB9, SERPINC1, SERPINE1, SERPINE2, SERPINH1, SERPINI1, SERTAD2, SERTAD3, SERTAD3-AS1, SERTAD4, SERTM1, SESN1, SESN2, SESN3, SESTD1, SET, SETBP1, SETBP1-DT, SETD1A, SETD1B, SETD2, SETD3, SETD4,
SETD5, SETD6, SETD9, SETDB1, SETDB2, SETMAR, SETX, SEZ6, SEZ6L, SEZ6L2, SF1, SF3A1, SF3A2, SF3A3, SF3B2, SF3B3, SF3B4, SF3B5, SF3B6, SFI1, SFMBT1, SFMBT2, SFN, SFPQ, SFR1,
SFRP4, SFRP5, SFSWAP, SFT2D1, SFT2D2, SFT2D3, SFTA1P, SFTA2, SFTPC, SFXN1, SFXN2, SFXN3, SFXN4, SFXN5, SGCB, SGCD, SGCE, SGCZ, SGF29, SGIP1, SGK1, SGK3, SGMS1, SGMS2, SGO1,
SGO2, SGPL1, SGPP1, SGSH, SGSM1, SGSM2, SGSM3, SGTA, SGTB, SH2B1, SH2B2, SH2B3, SH2D3C, SH2D4A, SH2D5, SH2D6, SH2D7, SH3BGR, SH3BGRL2, SH3BGRL3, SH3BP1, SH3BP2, SH3BP4, SH3BP5, SH3BP5L,
SH3D19, SH3GL1, SH3GL3, SH3GLB1, SH3GLB2, SH3KBP1, SH3PXD2A, SH3PXD2A-AS1, SH3PXD2B, SH3RF1, SH3RF2, SH3RF3, SH3TC1, SH3TC2-DT, SH3YL1, SHANK1, SHANK2, SHARPIN, SHB, SHBG, SHC2, SHC3, SHC4, SHCBP1, SHCBP1L,
SHE, SHF, SHFL, SHH, SHISA2, SHISA3, SHISA4, SHISA5, SHISA6, SHISA7, SHISA8, SHISA9, SHISAL2A, SHISAL2B, SHKBP1, SHLD1, SHLD2, SHLD3, SHMT1, SHMT2, SHOC1, SHOC2, SHOX2, SHPK, SHPRH,
SHQ1, SHROOM1, SHROOM2, SHROOM3, SHTN1, SIAH1, SIAH2, SIDT1, SIDT2, SIGIRR, SIGLEC15, SIGMAR1, SIK2, SIK3, SIKE1, SIL1, SIM1, SIM2, SIMC1, SIN3A, SIN3B, SINHCAF, SIPA1, SIPA1L1, SIPA1L3,
SIRAL1, SIRAL2, SIRPA, SIRT1, SIRT2, SIRT3, SIRT4, SIRT5, SIRT6, SIRT7, SIVA1, SIX1, SIX2, SIX4, SIX5, SKA1, SKA3, SKAP1, SKAP1-AS2, SKAP2, SKI, SKIC2, SKIC3, SKIC8, SKIDA1,
SKIL, SKOR1, SKOR1-AS1, SKP1, SKP2, SLAIN1, SLAMF8, SLBP, SLC10A3, SLC10A7, SLC11A2, SLC12A2, SLC12A2-DT, SLC12A4, SLC12A5, SLC12A5-AS1, SLC12A6, SLC12A7, SLC12A8, SLC12A9, SLC12A9-AS1, SLC13A3, SLC13A5, SLC14A2, SLC15A3,
SLC15A4, SLC16A1, SLC16A10, SLC16A12-AS1, SLC16A13, SLC16A14, SLC16A2, SLC16A3, SLC16A5, SLC16A6, SLC16A7, SLC16A9, SLC17A3, SLC17A5, SLC17A7, SLC17A9, SLC18A2, SLC18B1, SLC19A1, SLC19A2, SLC1A1, SLC1A2, SLC1A2-AS2, SLC1A3, SLC1A4,
SLC1A5, SLC1A6, SLC20A1, SLC20A2, SLC22A14, SLC22A16, SLC22A17, SLC22A23, SLC22A31, SLC22A4, SLC22A5, SLC23A1, SLC23A2, SLC24A1, SLC24A3, SLC24A4, SLC25A1, SLC25A10, SLC25A11, SLC25A12, SLC25A13, SLC25A14, SLC25A15, SLC25A16, SLC25A17,
SLC25A19, SLC25A20, SLC25A21, SLC25A22, SLC25A23, SLC25A24, SLC25A25, SLC25A26, SLC25A28, SLC25A29, SLC25A3, SLC25A30, SLC25A32, SLC25A33, SLC25A35, SLC25A36, SLC25A37, SLC25A38, SLC25A39, SLC25A3P1, SLC25A4, SLC25A40, SLC25A42, SLC25A43, SLC25A44,
SLC25A45, SLC25A46, SLC25A48, SLC25A5, SLC25A5-AS1, SLC25A51, SLC25A52, SLC26A10P, SLC26A11, SLC26A2, SLC26A5, SLC26A6, SLC26A8, SLC26A9, SLC27A1, SLC27A2, SLC27A3, SLC27A4, SLC27A5, SLC27A6, SLC29A1, SLC29A2, SLC29A3, SLC29A4, SLC2A1,
SLC2A1-DT, SLC2A10, SLC2A11, SLC2A13, SLC2A2, SLC2A4, SLC2A4RG, SLC2A5, SLC2A6, SLC2A8, SLC2A9-AS1, SLC30A1, SLC30A10, SLC30A2, SLC30A3, SLC30A4, SLC30A5, SLC30A6, SLC30A6-DT, SLC30A7, SLC30A8, SLC31A1, SLC31A2, SLC32A1, SLC33A1,
SLC33A2, SLC34A1, SLC34A2, SLC35A1, SLC35A2, SLC35A3, SLC35A4, SLC35A5, SLC35B1, SLC35B2, SLC35B3, SLC35B4, SLC35C1, SLC35D1, SLC35D2, SLC35D3, SLC35D4, SLC35E1, SLC35E2B, SLC35E3, SLC35E4, SLC35F1, SLC35F2, SLC35F3, SLC35F5,
SLC35F6, SLC35G1, SLC35G2, SLC35H1, SLC36A1, SLC36A3, SLC36A4, SLC37A1, SLC37A2, SLC37A3, SLC37A4, SLC38A1, SLC38A10, SLC38A11, SLC38A12, SLC38A2, SLC38A2-AS1, SLC38A4, SLC38A4-AS1, SLC38A5, SLC38A6, SLC38A7, SLC38A9, SLC39A1, SLC39A10,
SLC39A11, SLC39A13, SLC39A14, SLC39A3, SLC39A6, SLC39A7, SLC39A8, SLC39A9, SLC3A2, SLC40A1, SLC41A1, SLC41A2, SLC41A3, SLC41A3-AS1, SLC43A1, SLC43A2, SLC43A3, SLC44A1, SLC44A2, SLC44A3, SLC44A3-AS1, SLC45A4, SLC46A1, SLC46A2, SLC46A3,
SLC47A1, SLC47A2, SLC48A1, SLC49A4, SLC4A10, SLC4A11, SLC4A1AP, SLC4A2, SLC4A3, SLC4A4, SLC4A5, SLC4A7, SLC4A8, SLC4A8-AS1, SLC50A1, SLC52A1, SLC52A2, SLC5A3, SLC5A4-AS1, SLC5A6, SLC5A9, SLC60A1, SLC60A2, SLC60A2-DT, SLC61A1,
SLC66A1, SLC66A1LP, SLC66A2, SLC66A3, SLC67A1, SLC67A2, SLC68A1, SLC6A11, SLC6A12, SLC6A12-AS1, SLC6A15, SLC6A17, SLC6A2, SLC6A4, SLC6A5, SLC6A6, SLC6A7, SLC6A8, SLC6A9, SLC71A1, SLC71A2, SLC75A1, SLC7A1, SLC7A10, SLC7A2,
SLC7A2-IT1, SLC7A4, SLC7A5, SLC7A5P1, SLC7A6, SLC7A6OS, SLC7A7, SLC8A1, SLC8A2, SLC8A3, SLC8B1, SLC9A1, SLC9A2, SLC9A3, SLC9A3-OT1, SLC9A4, SLC9A5, SLC9A6, SLC9A7, SLC9A7P1, SLC9A8, SLC9B1, SLC9B2, SLC9C2, SLC9D1,
SLCO2A1, SLCO3A1, SLCO4A1, SLCO4C1, SLCO5A1, SLCO5A1-AS1, SLCO6A1, SLEAR, SLF2, SLFN11, SLFN12, SLFN12L, SLFN13, SLFN5, SLIRP, SLIRP-OT1, SLIT1, SLIT2, SLIT3, SLITRK2, SLITRK3, SLITRK5, SLK, SLMAP, SLTM,
SLU7, SLX4, SLX4IP, SLX9, SMAD1, SMAD2, SMAD3, SMAD3-AS1, SMAD4, SMAD5, SMAD6, SMAD7, SMAD9, SMAGP, SMAP1, SMAP2, SMARCA2, SMARCA4, SMARCA5, SMARCAD1, SMARCAD1-DT, SMARCAL1, SMARCB1, SMARCC1, SMARCC2,
SMARCD1, SMARCD2, SMARCD3, SMARCE1, SMC1A, SMC1B, SMC3, SMC4, SMC5, SMC6, SMCHD1, SMCO4, SMCP, SMCR8, SMDT1, SMG1, SMG1P1, SMG1P3, SMG1P5, SMG5, SMG6, SMG7, SMG7-AS1, SMG8, SMG9,
SMIM10L1, SMIM10L2A, SMIM10L2B, SMIM12, SMIM13, SMIM14, SMIM14-DT, SMIM15, SMIM19, SMIM2-AS1, SMIM20, SMIM24, SMIM26, SMIM29, SMIM29-AS1, SMIM30, SMIM43, SMIM45, SMIM5, SMIM7, SMKR1, SMNDC1, SMO, SMOX, SMPD1,
SMPD2, SMPD3, SMPD4, SMPD4BP, SMPDL3A, SMPDL3B, SMS, SMTN, SMU1, SMUG1, SMURF1, SMURF2, SMYD2, SMYD3, SMYD4, SMYD5, SNAI1, SNAI2, SNAI3, SNAI3-AS1, SNAP23, SNAP25, SNAP25-AS1, SNAP29, SNAP47,
SNAP91, SNAPC1, SNAPC2, SNAPC3, SNAPC4, SNAPC5, SNAPIN, SNCA, SNCA-AS1, SNCAIP, SNCB, SND1, SNED1, SNF8, SNHG1, SNHG10, SNHG11, SNHG12, SNHG15, SNHG16, SNHG17, SNHG18, SNHG19, SNHG20, SNHG21,
SNHG25, SNHG26, SNHG28, SNHG29, SNHG3, SNHG31, SNHG32, SNHG33, SNHG4, SNHG5, SNHG7, SNHG8, SNIP1, SNN, SNORA13, SNORA14B, SNORA16A, SNORA17A, SNORA17B, SNORA24, SNORA24B, SNORA26, SNORA33, SNORA44, SNORA48,
SNORA50C, SNORA57, SNORA63, SNORA71E, SNORA74C-1, SNORA74C-2, SNORA78, SNORA7A, SNORA80B, SNORA80D, SNORA9, SNORC, SNORD100, SNORD101, SNORD104, SNORD115-22, SNORD116-3, SNORD118, SNORD12C, SNORD13, SNORD13D, SNORD15A, SNORD1C, SNORD2, SNORD24,
SNORD25, SNORD26, SNORD27, SNORD32A, SNORD33, SNORD34, SNORD3P1, SNORD42B, SNORD43, SNORD46, SNORD48, SNORD49A, SNORD50B, SNORD52, SNORD54, SNORD55, SNORD58A, SNORD58B, SNORD59A, SNORD60, SNORD61, SNORD70B, SNORD83B, SNORD84, SNPH,
SNRK, SNRNP200, SNRNP25, SNRNP27, SNRNP35, SNRNP40, SNRNP48, SNRNP70, SNRPA1, SNRPA1-DT, SNRPB, SNRPB2, SNRPC, SNRPD1, SNRPD2, SNRPD3, SNRPE, SNRPF, SNRPF-DT, SNRPG, SNTB1, SNTB2, SNTG2, SNTG2-AS1, SNU13,
SNUPN, SNW1, SNX1, SNX10, SNX10-AS1, SNX11, SNX12, SNX13, SNX14, SNX15, SNX16, SNX17, SNX18, SNX19, SNX2, SNX21, SNX24, SNX25, SNX25P1, SNX27, SNX29, SNX2P1, SNX3, SNX30, SNX30-DT,
SNX31, SNX33, SNX4, SNX5, SNX6, SNX7, SNX8, SNX9, SOAT1, SOBP, SOCS1, SOCS2, SOCS2-AS1, SOCS3, SOCS3-DT, SOCS4, SOCS5, SOCS6, SOCS7, SOD1, SOD2, SOHLH2, SON, SORBS1, SORBS3,
SORCS1, SORCS2, SORCS3, SORD, SORL1, SORT1, SOS1, SOS2, SOWAHC, SOWAHCP5, SOWAHD, SOX1, SOX11, SOX12, SOX13, SOX2-OT, SOX21, SOX5, SOX6, SOX7, SOX8, SOX9-AS1, SP1, SP110, SP140L
